GO term: regulation of presynaptic dense core granule exocytosis
Species: Caenorhabditis elegans
Database: Gene Ontology annotations
Description: Any process that modulates the frequency, rate or extent of presynaptic dense core granule exocytosis.
Identifier: GO:0099161
Synonyms: regulation of presynaptic dense core vesicle exocytosis
Parent terms: is a presynaptic modulation of chemical synaptic transmission; is a regulation of calcium ion-dependent exocytosis of neurotransmitter; is a regulation of dense core granule exocytosis
Regulates: regulates presynaptic dense core vesicle exocytosis
Aspect: biological process
Evidence codes: IDA direct assay; IMP mutant phenotype

Genes annotated directly (4):
- eat-17 (Rab GTPase-activating protein eat-17): involved in, IDA (occurs in cholinergic synapse; occurs in spinal cord) PMID:23100538; IMP (occurs in cholinergic synapse; occurs in spinal cord) PMID:23100538
- pkc-1 (Protein kinase C;Protein kinase C-like 1B): involved in, IDA (occurs in cholinergic synapse; occurs in spinal cord) PMID:17128266; IMP (occurs in cholinergic synapse; occurs in spinal cord) PMID:17128266
- tbc-2 (PH domain-containing protein): involved in, IDA (occurs in cholinergic synapse; occurs in spinal cord) PMID:23100538; IMP (occurs in cholinergic synapse; occurs in spinal cord) PMID:23100538
- tom-1 (Lethal giant larvae homologue 2 domain-containing protein;V-SNARE coiled-coil homology domain-containing protein): involved in, IDA (occurs in cholinergic synapse) PMID:17881523; IMP (occurs in cholinergic synapse) PMID:17881523
